VAMP1
Homo sapiens, miEAA, NPInter mature

microRNAs (47):
hsa-miR-26a-2-3p, hsa-miR-429, hsa-miR-1297, hsa-miR-3149, hsa-miR-192-3p, hsa-miR-381-3p, hsa-miR-3190-5p, hsa-miR-124-3p, hsa-miR-618, hsa-miR-204-5p, hsa-miR-1227-3p, hsa-miR-532-3p, hsa-miR-762, hsa-miR-129-2-3p, hsa-miR-635, hsa-miR-3126-3p, hsa-miR-494-3p, hsa-miR-22-3p, hsa-miR-876-3p, hsa-miR-205-5p, hsa-miR-19b-1-5p, hsa-miR-643, hsa-miR-26b-3p, hsa-miR-9-3p, hsa-miR-1302,
hsa-miR-4298, hsa-miR-3131, hsa-miR-1284, hsa-miR-30c-2-3p, hsa-miR-19b-2-5p, hsa-miR-145-3p, hsa-miR-375-3p, hsa-miR-200b-3p, hsa-miR-200c-3p, hsa-miR-3192-5p, hsa-miR-30c-1-3p, hsa-miR-7-2-3p, hsa-miR-19a-3p, hsa-miR-613, hsa-miR-2115-3p, hsa-miR-184, hsa-miR-3140-3p, hsa-miR-3122, hsa-miR-611, hsa-miR-223-3p, hsa-miR-300, hsa-miR-340-3p
